# GOBP_AMINOGLYCAN_BIOSYNTHETIC_PROCESS

Organism: Homo sapiens
Source: MSigDB 2026.2.Hs, GO biological process

aminoglycan biosynthetic process

Members (36):
- HEXA (hexosaminidase subunit alpha)
- UXS1 (UDP-glucuronate decarboxylase 1)
- UGDH (UDP-glucose 6-dehydrogenase)
- AP2A1 (adaptor related protein complex 2 subunit alpha 1)
- B3GAT3 (beta-1,3-glucuronyltransferase 3)
- B3GAT1 (beta-1,3-glucuronyltransferase 1)
- B3GNT2 (UDP-GlcNAc:betaGal beta-1,3-N-acetylglucosaminyltransferase 2)
- PDGFB (platelet derived growth factor subunit B)
- XYLT2 (xylosyltransferase 2)
- XYLT1 (xylosyltransferase 1)
- B3GNT3 (UDP-GlcNAc:betaGal beta-1,3-N-acetylglucosaminyltransferase 3)
- PXYLP1 (2-phosphoxylose phosphatase 1)
- HAS1 (hyaluronan synthase 1)
- HAS3 (hyaluronan synthase 3)
- B3GNT8 (UDP-GlcNAc:betaGal beta-1,3-N-acetylglucosaminyltransferase 8)
- HS3ST3B1 (heparan sulfate-glucosamine 3-sulfotransferase 3B1)
- TGFB1 (transforming growth factor beta 1)
- TGDS (TDP-glucose 4,6-dehydratase)
- HS3ST3A1 (heparan sulfate-glucosamine 3-sulfotransferase 3A1)
- B3GALT6 (beta-1,3-galactosyltransferase 6)
- EXT2 (exostosin glycosyltransferase 2)
- HS3ST2 (heparan sulfate-glucosamine 3-sulfotransferase 2)
- EGF (epidermal growth factor)
- NFKB1 (nuclear factor kappa B subunit 1)
- HS3ST1 (heparan sulfate-glucosamine 3-sulfotransferase 1)
- B3GNT4 (UDP-GlcNAc:betaGal beta-1,3-N-acetylglucosaminyltransferase 4)
- HAS2 (hyaluronan synthase 2)
- IL1B (interleukin 1 beta)
- B3GNT6 (UDP-GlcNAc:betaGal beta-1,3-N-acetylglucosaminyltransferase 6)
- GALNT5 (polypeptide N-acetylgalactosaminyltransferase 5)
- ABCC5 (ATP binding cassette subfamily C member 5)
- GCNT2 (glucosaminyl (N-acetyl) transferase 2 (I blood group))
- B3GNT9 (UDP-GlcNAc:betaGal beta-1,3-N-acetylglucosaminyltransferase 9)
- CLTC (clathrin heavy chain)
- B4GALT7 (beta-1,4-galactosyltransferase 7)
- EXT1 (exostosin glycosyltransferase 1)

Exact source: GO:0006023
